Organism: Homo sapiens
Source: Comparative Toxicogenomics Database

Marker or mechanism genes (16):
- HMMR (hyaluronan mediated motility receptor): PMID 17157168
- BMAL1 (basic helix-loop-helix ARNT like 1): PMID 16999817
- CRY1 (cryptochrome circadian regulator 1): PMID 16999817
- TERT (telomerase reverse transcriptase): PMID 17157168
- WT1 (WT1 transcription factor): PMID 17157168
- PER1 (period circadian regulator 1): PMID 16999817
- CRY2 (cryptochrome circadian regulator 2): PMID 16999817
- PER2 (period circadian regulator 2): PMID 16999817
- PRAME (PRAME nuclear receptor transcriptional regulator): PMID 17157168
- CA9 (carbonic anhydrase 9): PMID 17157168
- BCR (BCR activator of RhoGEF and GTPase): PMID 15604220, 18673174, 21908430, 33070465
- PRTN3 (proteinase 3): PMID 17157168
- HSPA5 (heat shock protein family A (Hsp70) member 5): PMID 23777986
- PER3 (period circadian regulator 3): PMID 16999817
- GSTP1 (glutathione S-transferase pi 1): PMID 20843134
- ABL1 (ABL proto-oncogene 1, non-receptor tyrosine kinase): PMID 15604220, 18673174, 21908430, 33070465

Therapeutic target genes (4):
- IFNA2 (interferon alpha 2): PMID 10520005, 10715301, 12620292
- ALOX5 (arachidonate 5-lipoxygenase): PMID 19503090, 19823023
- BIRC5 (baculoviral IAP repeat containing 5): PMID 16254145
- MAPK14 (mitogen-activated protein kinase 14): PMID 16818652

Disease: Leukemia, Myelogenous, Chronic, BCR-ABL Positive
Identifier: MESH:D015464
